IKZF4 (IKAROS family zinc finger 4)
Homo sapiens, ChIP-Atlas target genes

Method: ChIP-seq peaks within 1 kb of the transcription start site, averaged over public experiments; at most 1,000 genes are listed

Genes ranked by mean peak score (1000):
NPAS4, IQSEC3, XKR7, HTR5A, RAB37, GLRA1, L1CAM, CELSR3, CPLX2, SCRT1, RANBP3, INSM2, EPHA10, CHGB, BARHL1, MTRNR2L2, SNAP25, SCRT2, PTPRS, LHFPL5, MAPK8IP2, NTSR2, GDAP1L1, CHRNB2, MTRNR2L8,
CCDC92B, HES3, NPPB, KCNK12, KLF11, MMP24, GCFC2, OGDHL, TM9SF2, KDM3A, PCNA, LEMD3, HPCA, UNC80, SRRM3, ANK1, SST, HMGA1, SLC7A6OS, PRMT7, ZFYVE27, CHRM4, CHGA, GRM1, VGF,
SEZ6, PTPRN, AATF, DNAJC6, HDAC2, GNAI3, HEMK2, CDIP1, SLC12A5, USP14, RFC1, PMS2, AIMP2, HBQ1, TRIM44, ENOSF1, CYB5R4, STMN3, RBM28, PTP4A2, ABCC6, ZCCHC7, STK25, PMVK, RNF130,
EVI5, IKZF3, H4C12, STX16, SLBP, VWC2L, DHDDS, CEP295, DTD2, PIK3R3, ODC1, DIABLO, PTDSS1, MTERF3, CMTR2, ANKRD36, AIP, RPL31, WDR36, KATNA1, HDAC4, ZC3H6, PET117, KAT14, WDSUB1,
ANKRD36C, POLE4, SLC39A3, GRIA2, PHF3, H4C11, HES6, CACYBP, SLC25A10, NOC3L, E2F6, UTP11, CERS6, LCLAT1, ARFGAP3, EIF4A3, UBE2Q1, PRKDC, MCM4, URGCP, UBE2D4, LRRC59, DNAJC11, MIPOL1, SPOP,
CCDC88C, HECTD1, FAAH, SVOP, WTAP, SOD2, COPS6, SEZ6L2, NSFL1C, ASPHD1, KCNH6, VRK2, NBPF1, FMNL3, ZNF337, TINF2, SEH1L, PUM2, NCOA5, ABCA3, DDX1, MARCHF4, DHRS4L2, CNPY3, NDUFAF5,
ESF1, SAYSD1, HEATR5A, RSPH3, CRH, NOL7, FANCL, BCL7C, NR1D1, KANSL3, TSEN54, CASKIN2, POLR2J3, PLEKHM3, MRPL39, CDC27, USPL1, PGBD5, HMGB1, PDHB, RABGGTA, NHLRC1, SCFD1, GTF3A, RAD50,
MRPL52, MOB4, NPRL2, DYNC1H1, CYB561D2, USP4, SCGN, CASC3, TARS3, SNX5, PIGF, MGME1, CRIPT, CDK5RAP3, SCAPER, MFF, ZNF219, CDCA7, UBE2V2, DYNLT2, ERMARD, CALM1, TTPAL, MED31, C17orf100,
ANO10, ABHD5, EPM2A, EBAG9, TENT4A, G6PC3, ZGPAT, ARFRP1, ALG1, RBM18, MRRF, LUC7L, THUMPD2, LTV1, LOC112694756, LAMP1, COMMD1, CCT4, GPCPD1, ZSWIM7, TTC19, ENO1, ATIC, DCPS, C14orf119,
ACIN1, RRP1B, HSF2BP, GOPC, NEURL2, CTSA, ATP5F1E, NFKBIA, MRPL17, CKLF-CMTM1, CKLF, RIOK2, PSMD7, SLC25A21, GCA, STAT3, MESP2, AKAIN1, NUCLEOLIN, TMEM242, FOXRED2, CNPPD1, PFN2, PDE1C, COA7,
CCNL1, TUBGCP3, PHF20, MTF2, CLCN7, CETN3, WDR35, ARSG, TMEM186, PMM2, CENPA, ZNG1A, PGCKA1, PAQR7, INTS12, GSTCD, EXD1, CHP1, SLC35A3, PLD6, NOP14, MRPL3, GRK4, GPR78, GGACT,
PYGB, FUS, CDC16, EFCAB13, ZSCAN30, EAPP, SRSF6, GLS2, ZNF292, TRIP4, SP5, MRPL21, IGHMBP2, MIB2, H4C15, H4C14, DUS1L, THUMPD3, THOC3, EIF2S2, XYLB, THNSL1, HSPE1-MOB4, HSPE1, HSPD1,
NRL, ZFP1, AP3B2, DUSP28, ANKMY1, G2E3, EPOP, TIGD1, MLLT1, EIF4E2, SRSF2, NHEJ1, MFSD11, CCDC88A, RABL2B, ZBTB35, TXLNA, RBM12, NSUN5, NME1-NME2, NME1, DNAJC10, CPNE1, NUBP1, SLC25A13,
GMCL1, EEF2K, WRNIP1, PGRMC2, LMCD1, HLCS, DCLRE1C, WASHC1, CC2D1A, BRME1, RMND5A, NMS, PHF1, PFN4, HM13, FAM228B, BRMS1L, SYNDIG1L, LRP2BP, FER, ANKRD37, SPTSSA, HRH3, EPB41L4B, MIA2,
PAQR4, DCP1B, ASAP1, TASOR, RNF157, DPY19L4, SRP54, SNRPB, PDE4C, LRIF1, DHRS4L1, HS3ST2, HNRNPF, TMEM181, PM20D2, AGPS, REX1BD, COPS7A, POLR3E, ZNF473, VRK3, PLEKHG4, GINS1, GTF3C3, CPQ,
EFHD1, NAA20, DNAH14, ANKEF1, NUP50, AKAP10, RAP2B, MYLIP, BCL7B, ERLIN1, MTHFD2, IFT56, LDHA, GPR158, C10orf88, VPS16, SRP19, RNF227, PSMF1, PCED1A, FERMT1, CSE1L, SNF8, TMX3, RPL5,
RANBP2, CCDC102B, OSTM1, ZNFX1, TMEM106B, SNRPB2, HHIPL1, CCDC85C, ACSL3, ACAD9, REXO5, PYURF, PIGY, LACC1, HERC3, ERI2, CCDC122, BICDL1, RIF1, ANKAR, TSEN15, EPHX2, CCDC107, PSMD3, CPNE4,
TCAIM, ZNF341, APPBP2, ANKRD36B, ZNF84, SRSF1, MLH3, FOXJ3, GATAD2A, TOB1, NGDN, DNA2, SCAMP5, ROMO1, PODXL2, NFS1, CCNC, CCDC83, ACBD6, WDR45B, NID1, NET1, RNASEH1, H1-2, DDX19B,
CPPED1, IMPDH2, TRIM67, TOB2, ATP6V1B2, ACYP2, MAP2K2, ZKSCAN2, MCUR1, MAP1LC3B, FBXO31, DNPH1, PEDS1-UBE2V1, PEDS1, DCAF11, KRI1, CLK1, SMAD2, MLST8, MAT2A, SOD1, SMIM26, LZTR1, ZNF644, WASHC2C,
TM9SF1, LARP1, H2AX, RYBP, FAM177A1, GRM2, SYP, NUP62, IL4I1, IGF1R, ATF5, MARCHF7, CTSH, XKR4, RRN3, LATS1, ESYT3, EIF2B3, CLVS1, CHORDC1, CCDC137, IDH3B, WDR43, TEFM, EIF3CL,
EIF3C, DCP1A, TMED4, PCNX4, CISD1, CFL2, SOS1, ISM1, CEP68, TBC1D13, RGPD8, RGPD6, RGPD5, NANP, KCNH4, GNPDA2, TRA2B, TOMM20L, STK4, METTL9, GRIN1, CCDC66, TMEM179, SLC30A6, ITPRID2,
H4C3, FAM227B, DTWD1, PCK2, USP10, TXNDC5, SREK1IP1, PSMA1, PDE3B, MRPL27, EME1, CWC27, ANAPC11, ALYREF, PNN, FAM185A, CIMIP6, MAD2L1BP, NCK1, FANCA, TENT4B, STXBP6, LAP3, GGA2, USP40,
MDN1, GMNN, FAM163B, DLX2, B3GAT2, EXOSC6, ATP5MC3, ADIPOR2, METTL5, LAMTOR5, ATRN, CWC25, ZDHHC17, TAF1B, STAT1, CCNJ, ATG10, SARAF, NRSN1, NDUFA10, MTMR2, LRP6, GPR6, PEBP1, KIAA1958,
HSDL2-AS1, ACTL6B, TEX14, RAD51C, FAM133B, THUMPD1, ZNF843, SNX25, CFAP97, NT5DC2, NOL11, UBR4, SDHAF4, PBLD, INPP1, HNRNPH3, FEM1C, COG7, TTI1, RPRD1B, RMDN2, MSH6, SDC4, POLR2C, TOP1,
SF3A2, PLEKHJ1, COQ2, C1orf53, TOMM5, SPAG4, PEX3, CHAMP1, ADAT2, ZNF451, RAB4A, PPP1CB, DHRS4, ALKBH2, ZNRF2, ZC3H15, USP37, GJA10, CNOT9, C21orf91, TOMM34, TMEM268, SNRPD1, PRKRA, PJVK,
MED23, PTPN4, NAGK, SRPK1, KDM8, EML4, TSPAN10, TRMT6, NPLOC4, MCM8, ACSF3, ABT1, UBAP2L, GINS3, LTAP1, MSH5, DTX2, SLC7A5, RPS7, RNF139, NUF2, HSPA9, ESCO1, AAR2, PSMD6,
PREPL, MTIF2, MPV17L, DCAF10, CAMKMT, OPRM1, MARCHF11, H3C3, PKIG, PCMTD2, LMAN1, C17orf75, ASNSD1, ASDURF, AHI1, MRPS35, DDX56, MBIP, DNMT3A, TRIM27, TMEM169, TMEM131, STX17, PECR, OSBPL8,
N4BP2, XKR9, TUBD1, TBC1D15, RPS6KB1, RCBTB2, NUDT4, LACTB2, HAPSTR1, VDAC3, TUBA1B, MRPS5, HARS2, HARS1, EIF3B, DNER, CD302, MNAT1, XPO5, TMEM41A, SPOPL, POLH, APOB, RBM45, LOC100287896,
LIPT2, ARL2BP, TTC4, TRAF6, RAG1, RAD23B, PRKAA2, DYRK3, ADGRG6, ZC3H8, UTP18, SRSF10, SGTA, MBTD1, FANCD2, ARL5A, ABHD12, ABCB6, POLG2, PNPT1, MRPL58, EIF2D, CNTRL, CHEK1, C5,
ARL6IP1, STXBP5, KCNH1, DHX40, CSTF1, AURKA, UBE2Z, RIOK1, NOB1, DYRK4, COPS8, CAGE1, RAB5IF, NFU1, H6PD, FAAP20, UGGT1, SLC35F5, CFDP1, WIPI2, SLC25A36, SFT2D2, NCKIPSD, FBXL17, ZNF2,
TRPC4AP, TBC1D32, SGF29, PPP1R3C, POLR2D, WASHC4, TUT4, IFT70A, TRMT61B, TRIP11, SMARCD2, SLC36A4, SKP1, PRMT5, HEXA, FIGNL1, CHST10, ZFR, GFPT1, COPS7B, XPC, SFT2D3, PGLS, LSM3, IFT38,
ZNG1B, ARPP19, YAE1, TCFL5, PSMD12, ORC2, NT5DC3, HS1BP3, CBFA2T2, DPY30, UFL1, RRP1, PPP3CC, PCIF1, NOXA1, NDUFAB1, ELOVL1, EBPL, COCH, AK2, WDR74, SCAF11, PARL, GDAP1, ETV5,
ERCC3, CLSTN1, C16orf46, ASCC3, PRKAG2, UBE2D3, STX18, IMMT, FITM2, CISD2, ARFGEF2, TCF25, RALGAPA1, MRPL45, MRM3, MC1R, GLOD4, FAN1, ENGASE, COQ7, CITED2, VARS2, UNC13A, MRPS31, EIF2AK3,
WFDC3, RPTOR, PNMA1, PIGU, DNTTIP1, PPM1G, NUFIP2, B4GALNT1, QTGAL, UCKL1, TAF5, SRP68, SNAP47, RTN2, RALY, NAT10, MZT1, MRS2, JMJD4, C6orf136, BORA, THEM6, SUGP2, PSME4, NT5DC1,
NFKBIZ, H4C2, GEMIN2, CNBP, ARMC6, UFSP1, TTC7A, SLC44A1, SDHAF3, PSMD9, MTX2, MESP1, MCFD2, HPD, DNAJA2, CCT2, TRMT11, SAR1B, KIF2A, AMER3, SPATC1L, PSMA6, FOXQ1, CCDC43, ATF2,
AP3S1, ADAT1, LRRC37A3, LONP1, CATSPERD, ZNF638, SNX9, PLLP, ITFG2, CLN6, BSN, AGL, ACSL6, AARS1, TBCD, RBBP6, ETS2, ESD, CEP131, C5orf63, RNF141, RDH14, CTNNB1, USP42, KLHL9,
SPMIP6, ATOH7, AGK, UBN2, SLC40A1, SIRT5, FARSB, EZH1, EPB41L5, CDKN2AIP, BTG3, TRIM25, NRF1, NMRAL1, MTHFD1, MOCS3, MAPK8, HMOX2, HAAO, DPM1, DLD, BNIP3, WDR48, SCN11A, RNMT,
PTPMT1, PTCD3, POLR1A, HNRNPM, H2BC17, H2AC17, MIMS1, CELF1, BTBD3, IRF9, ING5, EDEM2, CDYL, BIRC5, ZNF354B, VCPKMT, UPF1, TRPM7, SMC5, MTCH1, GNG4, CD274, ZNF280D, SUMO1, RBL1,
SLX9, CTXN1, RPS15A, PWP1, PSME3, PCBP2, ITGB3BP, IPO4, H1-4, GEMIN7, EFCAB7, ZNF783, SLC4A7, RTF2, POLDIP3, ZFPM1, PPP4R2, NOL10, LDAH, HNRNPA2B1, GPN1, DDX50, CCDC121, CBX3, SCAND3,
TPRA1, TMEM18, TMEM177, MIS18BP1, MCM2, CCN2, ADK, ZNF248, SLF2, NUP153, MOGAT1, MARCHF8, KANK1, GCHFR, DHX9, CTDP1, SCG3, PGAP2, MPHOSPH10, MCEE, KIF16B, HLF, FOXN2, FAM120B, COQ8A
